Organism: Homo sapiens
Source: ChEA3 tissue library, heart
Content: genes co-expressed with the factor in samples of this tissue

Co-expressed genes (300):
SPAG9, ARFGEF1, MIA3, INVS, NPHP3, UGGT1, ATP11B, NUFIP2, MED23, SETX, CEPT1, ZNF470, SCAF11, AHCTF1, USP32, USP8, ICE1, RUFY3, MAP3K2, POLK, GK5, PARD3B, ARID4B, ZBTB1, DNAJC13,
ZNF616, SKIC3, HERC4, TRNT1, SECISBP2L, DNAJC3, AKAP10, PIK3C3, RGPD8, STK3, MKLN1, SMC5, RP11-632K20.7, THUMPD1, FNDC3B, PIK3R4, SENP5, WDFY1, HECTD1, VPS54, ZNF426, ZNF224, CLTC, RANBP2, COG3,
UBXN7, ZNF81, SPTLC2, CDK13, KRIT1, ATF2, AGO3, ZFYVE9, VIRMA, FMNL2, LATS1, SPTY2D1, AKAP11, ZBED6, OTULIN, REV3L, MFAP3, SPG11, EDEM3, BTBD7, ZNF510, ZHX1, GDAP2, ARHGAP21, RPS6KC1,
TTC14, MAN1A2, APC, UHRF2, RAPGEF6, RPL32P3, ZNF37A, ZNF37BP, PICALM, CAMSAP2, AL109923.1, ZSCAN30, METTL8, MORC3, ZNF623, OGT, PDE10A, UBR5, PDZD8, BIRC6, USP45, NBN, NBAS, ERCC6L2, NCBP1,
ASCC3, TMEM33, BLZF1, WDR11, CTD-2245F17.3, FKTN, RASA2, DDX6, CLN5, SLC35F5, UTP14C, STAM2, ZNF329, XIAP, RP11-437B10.1, SRBD1, CD2AP, ZFP28, TTC17, ZNF432, SH3YL1, CAPN7, MYCBP2, KMT2E, ATM,
DOCK7, ZNF836, ZFC3H1, BDP1, ZNF880, ZNF587, ZNF721, GON4L, DENND4C, SLC30A7, NSD3, ZNF268, RELCH, APPBP2, STAG1, RBAK, ZNF585B, TASOR, ZNF17, DOP1A, CHD2, ZNF26, ZDHHC17, TMEM184C, RP11-488L18.4,
MLH3, SLC30A6, TEP1, WWC2, ZNF619, ZNF562, LTN1, ZNF558, NEK1, GIGYF2, OSBPL8, ALPK1, ZNF12, NKTR, TBCCD1, SOAT1, PAN3, SNTB2, RPGRIP1L, NR2C2, VCPIP1, ZNF451, APAF1, DCAF17, RP11-474D14.2,
TRMT10B, DHX8, YEATS2, TPP2, CHD6, AASDH, RSPH3, NOC3L, FNIP1, PIGN, ZNF568, TOPORS, TMOD2, SEC24A, TCEANC2, TCP11L1, PRDM10, GOLGB1, EXOC1, POFUT3, RUFY2, AP3B1, PARP14, HOOK3, TBC1D12,
UIMC1, GSDMB, ZNF621, WDFY3, DTD2, TMED8, MYO9A, ANKIB1, MACF1, IBTK, GPATCH2L, SOCS4, TTC3, TBC1D32, NOL8, SMAD2, ATRN, CRK, IPO8, PIK3CA, TNKS2, UBA6, PDE8A, SLC60A2, IFNAR1,
CEP170, ZNF669, TBK1, SON, ZMYM5, BLTP3B, WASHC4, ZW10, ZFYVE16, KIF3B, LRRC58, ASH1L, AKT3, SOS1, TAF2, STXBP3, RBBP5, PARP4, ZNF354C, ICE2, ZFP62, GPALPP1, RNASEL, ZNF507, RAB22A,
NOM1, FOXN2, NUP98, ZNF776, BACH1, CDC27, SRFBP1, TRPM7, COBLL1, RAB3GAP1, KRABD5, PWWP2A, ESYT2, PRP4K, PUS7L, TRAPPC8, LRRC57, ANKRD17, TCTN1, EXOC8, SEC31A, PDE12, KDM4C, TRIM38, PJA2,
HCFC2, MAGI1, ZNF234, ATR, ARL10, UBE4A, SPCS3, STON1, LMBR1, YTHDC2, ZNF654, VPS41, WDR17, ZNF615, ZNF549, BTBD10, ADAM10, ITCH, ZNF117, ANGEL2, RASSF8, LONP2, HACD4, AGGF1, LRCH1

Transcription factor: ZNF841 (zinc finger protein 841)
